Organism: Mus musculus
Source: Mouse Genome Informatics, Mammalian Phenotype annotations of single-gene genotypes

Genes whose perturbation gives this phenotype (57):
- Ciita (class II transactivator): Ciita<tm1Wrth>/Ciita<tm1Wrth> PMID:24038328
- Mecom (MDS1 and EVI1 complex locus): Mecom<tm1Aspe>/Mecom<tm1Aspe> PMID:24316420
- Scube2 (signal peptide, CUB domain, EGF-like 2): Scube2<tm1.1Rbya>/Scube2<tm1.1Rbya> PMID:25639508
- Runx3 (runt related transcription factor 3): Runx3<tm1Yg>/Runx3<tm1Yg> PMID:25605327
- Ackr1 (atypical chemokine receptor 1): Ackr1<tm1Pogo>/Ackr1<tm1Pogo> PMID:17416748
- Tmem263 (transmembrane protein 263): Tmem263<em1Gww>/Tmem263<em1Gww> PMID:38241182
- Slc10a7 (solute carrier family 10 (sodium/bile acid cotransporter family), member 7): Slc10a7<tm1a(EUCOMM)Hmgu>/Slc10a7<tm1a(EUCOMM)Hmgu> PMID:30082715
- Clec11a (C-type lectin domain family 11, member a): Clec11a<em1Sjm>/Clec11a<em1Sjm> PMID:27976999
- Col2a1 (collagen, type II, alpha 1): Col2a1<Lpk>/Col2a1<+> PMID:22028304
- Gnptab (N-acetylglucosamine-1-phosphate transferase, alpha and beta subunits): Gnptab<tm1Kkol>/Gnptab<tm1Kkol> PMID:24127423
- Adipoq (adiponectin, C1Q and collagen domain containing): Adipoq<tm1Ish>/Adipoq<tm1Ish> PMID:23684624
- Tnfsf14 (tumor necrosis factor (ligand) superfamily, member 14): Tnfsf14<tm1Kpf>/Tnfsf14<tm1Kpf> PMID:29178458
- Rassf2 (Ras association (RalGDS/AF-6) domain family member 2): Rassf2<tm1Dlim>/Rassf2<tm1Dlim> PMID:22227519
- Bmncr (bone marrow associated noncoding RNA): Bmncr<tm1.1Xhl>/Bmncr<tm1.1Xhl> PMID:30352426
- Mfap2 (microfibrillar-associated protein 2): Mfap2<tm1a(KOMP)Wtsi>/Mfap2<tm1a(KOMP)Wtsi> PMID:27445989
- Prdm5 (PR domain containing 5): Prdm5<Gt(AV0702)Wtsi>/Prdm5<Gt(AV0702)Wtsi> PMID:22589746
- Ifitm5 (interferon induced transmembrane protein 5): Ifitm5<tm1Pmof>/Ifitm5<tm1Pmof> PMID:28880886
- Pdia3 (protein disulfide isomerase associated 3): Pdia3<Gt(RST613)Byg>/Pdia3<+> PMID:20576531
- Fgfr3 (fibroblast growth factor receptor 3): Fgfr3<tm1.1(FGFR3*)Ytc>/Fgfr3<tm1.1(FGFR3*)Ytc> PMID:28230213; Fgfr3<tm1.1(FGFR3*)Ytc>/Fgfr3<+> PMID:28230213
- Tmem178 (transmembrane protein 178): Tmem178<tm1Lex>/Tmem178<tm1Lex> PMID:26644563
- Wwox (WW domain-containing oxidoreductase): Wwox<tm1.1Mald>/Wwox<tm1.1Mald> PMID:19936220; Wwox<tm2.1Ria>/Wwox<tm2.1Ria> PMID:23254685
- Ppib (peptidylprolyl isomerase B): Ppib<tm1.1Rjb>/Ppib<tm1.1Rjb> PMID:19997487; Ppib<Gt(RST139)Byg>/Ppib<Gt(RST139)Byg> PMID:24968150
- Cst5 (cystatin D): Cst5<tm1Hkaw>/Cst5<tm1Hkaw> PMID:16680148
- Cldn18 (claudin 18): Cldn18<tm1Lex>/Cldn18<tm1Lex> PMID:23299504
- Kitl (kit ligand): Kitl<Sl>/Kitl<Sl-d> PMID:15765184
- Mcph1 (microcephaly, primary autosomal recessive 1): Mcph1<tm1a(EUCOMM)Wtsi>/Mcph1<tm1a(EUCOMM)Wtsi> PMID:24652767
- Zbtb40 (zinc finger and BTB domain containing 40): Zbtb40<em1Clab>/Zbtb40<em1Clab> PMID:32497039
- Tmem119 (transmembrane protein 119): Tmem119<tm1Tfur>/Tmem119<tm1Tfur> PMID:22416756
- Wdr4 (WD repeat domain 4): Wdr4<em1Bcgen>/Wdr4<em1Bcgen> PMID:39255038
- Fam20c (FAM20C, golgi associated secretory pathway kinase): Fam20c<tm1Lex>/Fam20c<tm1Lex> PMID:22732358
- Son (Son DNA binding protein): Son<em1.1Bcgen>/Son<+> PMID:38290089
- Col1a1 (collagen, type I, alpha 1): Col1a1<M1Jrt>/Col1a1<+> PMID:24443344; Col1a1<em1Nju>/Col1a1<+> PMID:31369917
- Inpp5d (inositol polyphosphate-5-phosphatase D): Inpp5d<tm1Rkh>/Inpp5d<tm1Rkh> PMID:12161749
- P3h4 (prolyl 3-hydroxylase family member 4 (non-enzymatic)): P3h4<tm1.2Rmr>/P3h4<tm1.2Rmr> PMID:27119146
- Idh2 (isocitrate dehydrogenase 2 (NADP+), mitochondrial): Idh2<tm1Jwpk>/Idh2<tm1Jwpk> PMID:29527922
- Hfe (homeostatic iron regulator): Hfe<tm1Gfn>/Hfe<tm1Gfn> PMID:20976594
- Itln1 (intelectin 1 (galactofuranose binding)): Itln1<em1Cya>/Itln1<em1Cya> PMID:29619269
- Bbln (bublin coiled coil protein): Bbln<tm1(KOMP)Wtsi>/Bbln<tm1(KOMP)Wtsi> PMID:32569872
- Clec2d (C-type lectin domain family 2, member d): Clec2d<tm1.1Mgil>/Clec2d<tm1.1Mgil> PMID:18782774
- Postn (periostin, osteoblast specific factor): Postn<tm1Sjc>/Postn<tm1Sjc> PMID:23505553
- Irak3 (interleukin-1 receptor-associated kinase 3): Irak3<tm1Flv>/Irak3<tm1Flv> PMID:15809356
- Ror2 (receptor tyrosine kinase-like orphan receptor 2): Ror2<tm1Anec>/Ror2<tm1Anec> PMID:18353862
- Fzd9 (frizzled class receptor 9): Fzd9<tm1Uta>/Fzd9<+> PMID:21402791
- Notch2 (notch 2): Notch2<tm1.1Ecan>/Notch2<+> PMID:26627824; Notch2<tm2.2Ecan>/Notch2<+> PMID:28592489; Notch2<tm1.1Hhtg>/Notch2<+> PMID:28856714
- Serpinf1 (serine (or cysteine) peptidase inhibitor, clade F, member 1): Serpinf1<tm1Craw>/Serpinf1<tm1Craw> PMID:23413146
- Ank (progressive ankylosis): Ank<tm1.1Kng>/Ank<tm1.1Kng> PMID:17186460
- Evc2 (EvC ciliary complex subunit 2): Evc2<tm1.1Mis>/Evc2<tm1.1Mis> PMID:26219237
- Isg15 (ISG15 ubiquitin-like modifier): Isg15<tm1Kpk>/Isg15<tm1Kpk> PMID:21402791
- Chsy1 (chondroitin sulfate synthase 1): Chsy1<tm1Lex>/Chsy1<tm1Lex>
- Sh3bp2 (SH3-domain binding protein 2): Sh3bp2<tm1Bjro>/Sh3bp2<tm1Bjro> PMID:17218256; Sh3bp2<tm1Bjro>/Sh3bp2<+> PMID:17218256
- hydro: hydro/? PMID:24227694
- Gpr65 (G-protein coupled receptor 65): Gpr65<Tn(sb-lacZ,GFP)T1.88Jtak>/Gpr65<Tn(sb-lacZ,GFP)T1.88Jtak> PMID:24221084
- Klf10 (Kruppel-like transcription factor 10): Klf10<tm1Sub>/Klf10<tm1Sub> PMID:16876494
- P3h1 (prolyl 3-hydroxylase 1): P3h1<tm1.1Brle>/P3h1<tm1.1Brle> PMID:24465224
- Twsg1 (twisted gastrulation BMP signaling modulator 1): Twsg1<tm1Ecan>/Twsg1<tm1Ecan> PMID:16934545
- Fig4 (FIG4 phosphoinositide 5-phosphatase): Fig4<plt1>/Fig4<plt1> PMID:23623387
- Notch3 (notch 3): Notch3<em1Ecan>/Notch3<+> PMID:30042232

Phenotype: decreased trabecular bone volume
decrease in the amount of space occupied by trabecular bone tissue in the skeleton
Identifier: MP:0010879
Synonyms: decreased cancellous bone volume; decreased spongy bone volume; decreased spongy spongiosa volume; decreased spongy substance volume; decreased substantia trabecularis volume; reduced cancellous bone volume
Parent terms: is a decreased bone volume; is a abnormal trabecular bone volume
